FAM76A
Homo sapiens, miEAA, NPInter mature

microRNAs (54):
- hsa-miR-10a-3p
- hsa-miR-10b-3p
- hsa-miR-1236-3p
- hsa-miR-124-3p
- hsa-miR-1248
- hsa-miR-1252-5p
- hsa-miR-1270
- hsa-miR-1299
- hsa-miR-148a-3p
- hsa-miR-148b-3p
- hsa-miR-181b-5p
- hsa-miR-181c-3p
- hsa-miR-181d-5p
- hsa-miR-185-3p
- hsa-miR-186-3p
- hsa-miR-18a-3p
- hsa-miR-2054
- hsa-miR-216b-5p
- hsa-miR-219a-2-3p
- hsa-miR-3148
- hsa-miR-3200-3p
- hsa-miR-33a-3p
- hsa-miR-33b-3p
- hsa-miR-34a-3p
- hsa-miR-34c-3p
- hsa-miR-369-3p
- hsa-miR-4268
- hsa-miR-4287
- hsa-miR-4306
- hsa-miR-4328
- hsa-miR-449a
- hsa-miR-449b-3p
- hsa-miR-4644
- hsa-miR-491-3p
- hsa-miR-495-3p
- hsa-miR-506-3p
- hsa-miR-507
- hsa-miR-544a
- hsa-miR-548d-3p
- hsa-miR-548p
- hsa-miR-586
- hsa-miR-605-5p
- hsa-miR-607
- hsa-miR-619-3p
- hsa-miR-620
- hsa-miR-655-3p
- hsa-miR-656-3p
- hsa-miR-7-1-3p
- hsa-miR-7-2-3p
- hsa-miR-708-3p
- hsa-miR-765
- hsa-miR-875-3p
- hsa-miR-877-3p
- hsa-miR-938
